Organism: Arabidopsis thaliana
Source: Gene Ontology annotations
Aspect: biological process
Evidence codes: IBA biological aspect of ancestor; IDA direct assay; IEA electronic annotation; IMP mutant phenotype

Genes annotated directly (3):
- PIP5K4 (phosphatidyl inositol monophosphate 5 kinase 4): acts upstream of or within, IDA PMID:19060112 | involved in, IEA
- PIP5K5 (phosphatidylinositol- 4-phosphate 5-kinase 5): acts upstream of or within, IDA PMID:19060112 | involved in, IEA
- SAC9 (sacI homology domain-containing protein / WW domain-containing protein): acts upstream of or within, IMP PMID:15923324 | involved in, IBA

Genes annotated directly: involved in, IEA (13):
AT1G10900, AT1G60890, FAB1A, FAB1B, FAB1C, FAB1D, PIP5K1, PIP5K2, PIP5K3, PIP5K6, PIP5K9, PIPK10, PIPK11

Further genes annotated to more specific terms (36):
- 5PTASE11 (inositol polyphosphate 5-phosphatase 11)
- 5PTase12 (Endonuclease/exonuclease/phosphatase family protein)
- 5PTASE13 (Endonuclease/exonuclease/phosphatase family protein)
- 5PTase14 (endonuclease/exonuclease/phosphatase family protein)
- AT1G17340 (Phosphoinositide phosphatase family protein)
- AT1G71710 (DNAse I-like superfamily protein)
- AT2G01690 (ARM repeat superfamily protein)
- AT2G01900 (DNAse I-like superfamily protein)
- AT2G37440 (DNAse I-like superfamily protein)
- AT3G14205 (Phosphoinositide phosphatase family protein)
- AT3G43220 (Phosphoinositide phosphatase family protein)
- AT3G63240 (DNAse I-like superfamily protein)
- AT5G04980 (DNAse I-like superfamily protein)
- AT5G20840 (Phosphoinositide phosphatase family protein)
- ATSAC1 (Phosphoinositide phosphatase family protein)
- ATSAC1B (Phosphoinositide phosphatase family protein)
- BST1 (DNAse I-like superfamily protein)
- CVL1 (CVP2 like 1)
- CVP2 (DNAse I-like superfamily protein)
- FRA3 (Endonuclease/exonuclease/phosphatase family protein)
- HL (HAL2-like protein)
- IMPL1 (myo-inositol monophosphatase like 1)
- IP5PI (inositol polyphosphate 5-phosphatase I)
- IP5PII (myo-inositol polyphosphate 5-phosphatase 2)
- MTM1
- MTM2 (Myotubularin-like phosphatases II superfamily)
- PEN2
- PGP1 (phosphatidylglycerolphosphate synthase 1)
- PI-4KBETA1
- PI-4KBETA2
- PIS1
- PIS2 (Putative CDP-diacylglycerol-inositol 3-phosphatidyltransferase 2)
- PTEN1 (Calcium/lipid-binding (CaLB) phosphatase)
- RHD4 (Phosphoinositide phosphatase family protein)
- SAC8 (SAC domain-containing protein 8)
- VTC4 (Inositol monophosphatase family protein)

GO term: phosphatidylinositol metabolic process
The chemical reactions and pathways involving phosphatidylinositol, any glycophospholipid in which a sn-glycerol 3-phosphate residue is esterified to the 1-hydroxyl group of 1D-myo-inositol.
Identifier: GO:0046488
Synonyms: phosphatidylinositol metabolism; phosphoinositide metabolic process; phosphoinositide metabolism; PtdIns metabolic process; PtdIns metabolism
Parent terms: is a glycerophospholipid metabolic process
Child terms with annotated genes: phosphatidylinositol biosynthetic process (6); phosphatidylinositol dephosphorylation (30)
